Factor: Trim28 (tripartite motif-containing 28)
Species: Mus musculus
Database: ChIP-Atlas target genes
Method: ChIP-seq peaks within 1 kb of the transcription start site, averaged over public experiments; at most 1,000 genes are listed

Genes ranked by mean peak score (1000):
Trim80, Sfi1, Fkbp6, Inpp5f, Dux, Nap1l5, Fscn2, Plagl1, Pnpla1, Asmt, Nnat, Bglap3, Esp8, Erdr1x, Peg3, Oasl1, Rps29, Sgce, Peg10, Mest, Commd1, Rubcn, Fyttd1, Zranb1, Sspn,
Zrsr2-ps1, Ndufs7, Zfp991, Zdbf2, Usp29, Ccdc107, Wbp4, Elf1, Prmt5, Ctnna3, Fbxo31, Sacm1l, Zfp738, Ilf2, 6820408C15Rik, Parp2, Mcts2, Knl1, Tmed9, Snurf, Snrpn, Nat8f2, Rgs20, Gm33887, H2-T24,
Cldn34c1, Rgcc, Tmem267, Crot, Slc60a2b, Rpe, Ska1, Fmc1, Polg, Utp3, Smarcc2, Pbk, Impact, Eml2, Clcn4, Agbl5, Rcvrn, Them4, Abcc12, Rab11a, Snta1, Cltc, Adh5, Exo1, Calr,
Dynlt2a2, Dynlt2a3, Dpep3, Fut8, Sec63, Tia1, Ttc17, Mettl26, Dtd2, Tcte3, Mien1, Ppp6r3, Trmt10c, Ptprg, Lta4h, H2al1k, Plekhg2, Prdm9, Polr3e, Tcfl5, Akap19, Krtap4-16, Gpcpd1, Nup62cl, Dnaaf6,
Trim41, Ermardl1, Ap1g1, Ermardl2, Eddm13, Cfap418, B4gat1, Schip1, Slc24a3, Ube3d, Mthfsl, Nrg2, Atp9a, Agfg1, Dusp21, Atg10, Smarca5, Anapc7, Herc2, Hjurp, A730008H23Rik, Eif2b5, Abca3, Abca17, Dstyk,
Gorasp2, Vamp4, Ddx20, Skic3, Arsk, Rab33b, Zfp60, Tmem64, Rusc1, Mynn, Ate1, Chgb, Psmb3, Zfp268, Nefm, Yipf5, Zfp790, Med16, Riok2, Ube2j2, Stk38l, Dnah17, Coro1c, Psip1, Slc39a10,
Acp6, Samtor, Fam184a, Wiz, Poglut3, Lhcgr, Fam234a, Arl15, Get1, Slc4a2, Rrm2b, Macc1, Proca1, Nsfl1c, Hexim2, Dcaf10, Ndrg3, Ankrd37, Tiprl, Zfp978, Dpy19l4, Zfp984, Odf2l, Mtf2, Zfat,
Sgtb, Nln, Tcerg1l, Orai1, Srd5a3, Elovl2, Nipsnap2, Igfbp7, Cd55, Nfkb1, Ermard, Exd1, Chp1, Gm13285, Birc6, Kdm8, Rnf220, Ppp1r8, Iah1, Tsnax, Pih1d2, Nkapd1, Akna, Rnase4, Ang,
Adnp, Nvl, Kdm3a, Trp53bp2, BC107364, Uspl1, H4c8, Ropn1l, Dazl, Auh, Ism1, Rusc2, Nfat5, Mfsd8, Fbxl13, Armc10, Srsf1, Usp13, Llgl1, Psmg2, Ccdc88a, Vps4a, Sys1, Sde2, Ccny,
Atf4, Tlk2, Atosa, Alad, Serpinb1c, Pfkm, Dnajc1, Zfp560, Crem, Terf1, Gm13290, Gm13289, Cyp2t4, Zfp383, En1, Rex1bd, Hexb, Abhd18, Tamm41, Mtrf1l, Cfap96, Zcwpw2, Azi2, Adsl, U2surp,
Tmem129, Tacc3, Asah1, Aloxe3, Zfp36, Galnt2, H2-Q8, H2-Q6, Med23, Ufsp2, 2900026A02Rik, Mrpl44, Cpsf1, Btbd8, Nme1, Nat8f4, Fus, Ap1ar, Plekhf1, Ndel1, Ccdc90b, Tyw5, Maip1, Stag1, Ints10,
Ttk, Mrpl30, Mitd1, Pfas, 4833439L19Rik, Tmem106a, Als2, Psmd3, Pmaip1, Dpysl2, Tram1, Mast1, B3glct, Eef2k, Scly, Hmgxb4, Ints8, Wdpcp, Mdh1, Pim1, Kmt2a, Adipor2, Hspbp1, Tomm20, Aco1,
Lrrc42, Ift25, Tigd5, Eef1d, Avl9, Gm4868, C2cd4b, Mtg1, Rad54l2, Mtmr10, Mthfs, Mtmr9, Plekhm1, Frg2f1, Foxj3, Smg1, Eps15, Mmaa, Mpp7, Rad23b, Vapa, Sgo2b, Plxnd1, Gm33989, Cad,
Phip, Dtwd2, Rpl37, Iqgap3, Tpk1, Ces2h, Cd59a, Nop14, Grk4, Insyn2a, Matcap1, Dcps, Hint3, Rhot1, Gpbp1, Oxct1, Tprkb, Nat8f1, Itgb1, Smg7, Tsc22d4, Meiob, Ermp1, Bsn, Zbtb35,
Map2k7, Gmeb2, A830018L16Rik, Ykt6, Kcnj10, Ggt1, Map4, Cdv3, 1700025G04Rik, Catsper3, Dhrs13, Znrf1, Gm13276, BC051142, Tor1aip2, Tor1aip1, Cnp, Efcab8, Stx16, Cacng2, Oxsm, Dcp1a, Fam3c, Lhx9, Zfp869,
Stk32c, Fam222b, Polr3a, Plcg2, Aldh3a2, Ccar1, Trpm3, Rimkla, Six1, Wdr17, H2aj, Limk1, Prdx1, Tuba1c, Actr10, Zfp963, Mis18bp1, Spata31d1a, Insm1, Tbc1d8, Pex3, Fam227b, Dtwd1, Adat2, Pole4,
Chordc1, Pstk, Mob4, Chrna5, H3c6, Pkn2, Acsl1, Dut, Cdk5r1, Ghrh, Rilp, Gm13287, Gm13275, Zfp868, Bbs2, Srsf7, Atg16l1, Xtbd1, Spmip4, Rora, Tmf1, Dgat1, Psph, Cct6a, Ttc14,
Tmem191, Eif5a, Zfc3h1, Thap2, Klf2, Sirt1, U2af1, Tmem242, Mafk, Cd164, Fam219b, Tbl1xr1, Smurf2, Cep120, Atg16l2, Mcph1, Defb35, Cables2, Msc, Ddost, Sp4, Ybx3, Nob1, Mtif3, Spata33,
Fbxo11, Chmp1a, Pfn4, Cenpu, Esyt2, Rpia, Ptpn2, Paqr8, Rnf187, Crocc, Ddhd1, Pemt, Irx3, Vmn2r4, Rsad1, Cdkn2c, Gm13272, Ndufa13, Apbb2, Gtf3c6, H2bc4, H2ac6, Sgo1, Pcmtd1, Zfp329,
Ppil3, Nif3l1, Mrps28, Klf14, Ksr2, Ccs, Ccdc87, Serpine1, Ncoa4, Efcab12, Phf10, Urgcp, Galnt10, Mylip, Lsr, Fam187b, Mettl25, Mcf2l, Ccdc59, Slain2, Rab29, Chd8, Adissp, Zfp119b, Nampt,
Tssk6, Adam10, Spty2d1, Slc33a1, Kat6a, Rfx1, Fra10ac1, Pacsin2, Adprs, Pxk, Zfp866, Gjc1, Rab10, Wrnip1, Selenov, Dcaf6, Crebzf, Usp12, Bms1, Pi4k2b, Mrps33, Hsdl2, Pex7, Lipt2, Zfp398,
Zfp341, Kansl3, Bsg, Aspscr1, Erc1, Sult2a4, Cdkn2aip, Esco1, Jmjd1c, Slc39a13, Asph, Usp34, Slc6a7, Ccdc126, Parp16, Smpd3, Samm50, Anks3, Dnaaf8, Nr1d2, Cyp21a1, Nup205, Selenot, Celf1, Elobl,
Sh3glb1, Snx33, Sltm, Adora2b, Abhd17b, 1110059E24Rik, Ino80d, Gpatch3, Gtf2h1, Arb2a, Ankrd40, Zfp959, Bod1l, Slc39a3, Sptan1, Taco1, Rcan1, D030056L22Rik, Abtb1, Wdr47, Rnf19b, Dennd6b, Ep400, Nhsl3, Gls,
Adamts9, Mrpl39, Frmd6, Zfp872, Acsm3, Ttll9, Pcyt1a, Ccni, 2010109A12Rik, Scg3, Ythdf2, Lpcat4, Polr3b, Hlcs, Setbp1, Insm2, 4930402K13Rik, Kctd5, Dennd1a, Alg5, Azin1, Cyth3, Agk, Mllt10, Numbl,
Kif23, Ppp2r5a, Hps5, Tm2d2, Adam9, Arih1, Ube2h, Gtf3c3, Polr3g, Mblac2, H2-T13, Kif21a, Fyco1, Nsmce4a, Desi2, Ctcf, Atp5mc2, Matcap2, Rpl27, Hspe1, Hspd1, Atxn2l, Mpc2, Dennd2b, Chic2,
Zfp882, Tpr, Odr4, Asb8, Lman1, Carm1, Ago1, Adss, Tomt, Cep76, Casz1, Galnt13, Gpr157, Ppib, Yes1, Dnmt1, Msra, Tmcc1, Lasp1, Gm3667, Dgkz, Prkab1, Mnd1, Vgll3, Bckdhb,
Taf6l, Ppp3cb, H1f2, Caprin2, Crtap, Gabpb2, Pgam1, Zbtb40, Sppl2a, Pnp, Eif4e2, Ap1b1, Fcho2, Htra2, Pigc, 4930558K02Rik, Trpm7, Gnb1l, Zfp433, Mrpl21, Ighmbp2, Gm32687, Txnl4b, Prc1, Dhx38,
Klhl42, Exosc8, Ccna2, Iqsec3, Brf1, Rsl24d1, Tmx3, Kcnk10, Zswim7, Ttc19, Kdm3b, Zc3h12b, Txndc9, Eif5b, Cacna1a, Rnf170, Hook3, Pou2f1, Hnrnph1, Exoc6b, Trib1, Chrnb2, Epc1, Tinf2, Catsperg1,
Atp6v1h, Tmem164, Ccz1, Nup54, Mbnl2, Actr3, P4ha1, Arhgap12, Thap7, Dach1, Gm2237, Wdr36, C2cd5, Hdlbp, Calm3, Rsbn1, Abr, Ankrd24, Septin2, H4f16, Gadd45a, Sugct, Mplkip, Ctdsp2, Dnajc11,
Cdk5rap1, Commd7, Nup58, Mtln, Peli1, Sh3bgrl2, Trp53rka, G2e3, Sf3b6, Dhodh, Rcn2, Cox18, Cdc42bpb, Def8, Faf1, Itm2b, Dyrk1b, Rab8a, Ikbip, Apaf1, Raf1, Rab5a, Cbfb, Herpud2, Ptprz1,
Gm2a, Syne1, Mdk, Wipf2, Ace3, Nefh, Fitm2, Pdcd7, Fnta, Trappc2b, Zfp982, Haus4, Chd1l, Ddx5, Cep95, Abi2, Rev1, Usp37, Pabpc1, Cnot9, Sh3gl1, Tsga10, Gja10, Bcl7c, 2310033P09Rik,
Eogt, Kbtbd3, Glg1, Aasdhppt, Tasp1, Wwp1, Snapin, Naa16, Man2c1, Spata31d1b, AU041133, Tyw3, Cryz, Gramd1a, Uchl5, Ro60, Isy1, Chd1, Nudt1, Mfsd1, Gmcl1, Tpd52l1, Tcf25, Ssbp1, Sesn1,
Cldn7, Pip4k2a, Nudt9, Spop, Lamc1, Ctsb, Rpf1, Cbx1, Hddc2, Psmb2, Slc35a1, Zdhhc14, Spg11, Mkrn2, Mapk9, Ebpl, Coasy, Notch2, Zfp639, Ddx59, Dbnl, Vps37a, Cnot7, Fchsd2, Pde5a,
Stox2, Zfp511, Tubgcp2, Adck5, Eapp, Thoc1, Rel, Erbin, Tox4, Rab2b, Klhl20, Kras, Wdr41, Shld2, Glud1, Sfr1, Atg5, Necab1, Tmc2, Cr1l, Spg7, Wasl, Tpp2, Tet3, Rrs1,
Gmeb1, Pet117, Kat14, Upf3a, Cdk20, Ints13, Fgfr1op2, Tex261, Ddx18, Rnaseh2c, Rab1a, Snx14, Snrnp70, Dnajc13, Lamtor1, Kmt2d, Ap5s1, Abhd8, Tank, Top1, Ntn1, Slc9a1, Tubb3, Ice1, Lrba,
Etfrf1, Dnai7, St3gal4, Ptcd2, Mrps27, Zyx, Mical2, Pdlim5, Wfs1, Gpn3, Fam216a, Nup153, Hs3st5, Slc2a12, Cpped1, Brpf1, Ptdss1, Mterf3, Gtf2b, Ubac2, Ccdc9, Fbxw7, Poldip3, Hnrnpf, Anapc11,
Alyref, Rabggta, Zfp280d, D2hgdh, Fsip2, Romo1, Nfs1, Cpe, Nrg1, Cdc34, Abcg2, Gpatch8, Got2, Cadm1, Mafa, Stam2, Gpr19, Cep164, Pdf, Srek1, Tmeff2, Rb1cc1, Zfp367, Pth2, Pnisr,
Trrap, Zranb2, Tmem135, Osbpl1a, Gbe1, H3c15, H3c14, Ilf3, Edrf1, Kat8, Gp5, Plekhg4, Stat3, Tuba1b, Tigd2, Polg2, Exoc2, Tada3, Arpc4, Hps3, Ifitm3, Cast, Rexo5, Mterf1b, Ghrhr,
Eri2, Ift38, 1700037C18Rik, H3f3b, Zfyve16, Opn3, Brd4, Get4, Zpbp, Pigo, Kctd6, Pnrc1, Tmem65, Sntb2, Dus1l, Wdhd1, Socs4, Med11, Krtap4-27, Rasal2, Neto2, Srp9, Drc12, Tspan13, Cdc42se2,
Gata2, Zfp90, Ap1s2, Amdhd2, Riox2, Drg2, Cep85l, Srp19, Cnnm3, Lrrfip1, Lamp1, Rhobtb2, Pramel17, Max, Krtap4-25, Ubxn1, Ccdc91, Alpk1, Smarcd2, Vwa8, Pcbp2, Pcm1, Nbn, Mgat4f, Vcpip1
